Organism: Caenorhabditis elegans
Source: Alliance of Genome Resources disease annotations
Evidence codes: IEA electronic annotation

Associated genes (1):
- wdr-37 (WD repeat-containing protein 37): implicated via orthology, IEA based on WDR37 (Hsa), Wdr37 (Dme)

Disease: neurooculocardiogenitourinary syndrome
A syndrome characterized by impaired growth and anomalies of the ocular, craniofacial, neurologic, cardiovascular, genitourinary, skeletal, and gastrointestinal systems that has material basis in heterozygous mutation in the WDR37 gene on chromosome 10p15.3.
Identifier: DOID:0111675
Synonyms: NOCGUS
Parent terms: is a autosomal dominant disease; is a syndrome
